Organism: Mus musculus
Source: Gene Ontology annotations
Aspect: cellular component
Evidence codes: IEA electronic annotation; ISO sequence orthology

Genes annotated directly (1):
- Dnajc11 (DnaJ heat shock protein family (Hsp40) member C11): part of, IEA; ISO

GO term: MIB complex
A mitochondrial intermembrane space bridging complex consisting of components of the MICOS complex in the inner mitochondrial membrane, the SAM complex in the outer membrane, a conserved DNAJ protein (human DNAJC11) and Metaxin 1.
Identifier: GO:0140275
Synonyms: mitochondrial intermembrane space bridging complex; mitofilin complex
Parent terms: is a inner mitochondrial membrane protein complex
